# heterochromatin formation

Organism: Candida parapsilosis CDC317
Source: Gene Ontology annotations
Aspect: biological process
Evidence codes: IEA electronic annotation

An epigenetic gene silencing mechanism in which chromatin is compacted into heterochromatin, resulting in a chromatin conformation refractory to transcription. This process starts with heterochromatin nucleation, its spreading, and ends with heterochromatin boundary formation.

Genes annotated directly (3):
- CPAR2_803900 (uncharacterized protein): acts upstream of or within, IEA
- HDA1 (histone deacetylase): acts upstream of or within, IEA
- RPD31 (histone deacetylase): acts upstream of or within, IEA

Further genes annotated to more specific terms (17):
CDC68 CPAR2_102190 CPAR2_109360 CPAR2_207660 CPAR2_406860 CPAR2_601400 HHT2 HHT21 HSP90 HST2 HST3 POB3 POL2 RRP6 SIN3 SNF2 YDJ1

Identifier: GO:0031507
Synonyms: chromatin silencing; chromatin-mediated silencing; establishment of heterochromatin architecture; heterochromatin assembly
Parent terms: is a cellular component assembly; is a negative regulation of gene expression, epigenetic; is a heterochromatin organization
Child terms with annotated genes: regulatory ncRNA-mediated heterochromatin formation (5); heterochromatin boundary formation (5); facultative heterochromatin formation (3); constitutive heterochromatin formation (6)
